Organism: Homo sapiens
Source: Harmonizome dataset JASPAR Predicted Transcription Factor Targets
Set type: transcription factor
Association: target gene-transcription factor associations predicted using known transcription factor binding site motifs
Measurement: association by computational motif search

Genes (2786):
A1CF, A2M, AAK1, AAR2, AARS1, AASS, ABCA12, ABCB1, ABCB5, ABCC10, ABCC2, ABCC3, ABCC6, ABCC9, ABCE1, ABCG2, ABHD12, ABHD17C, ABI1, ABL2, ABLIM1, ABLIM3, ACAD11, ACADM, ACBD7,
ACIN1, ACKR4, ACOT11, ACOT6, ACOXL, ACSL3, ACTL6B, ACTN4, ACTR3B, ACTRT3, ACVR1B, ACVR1C, ACYP2, ADA2, ADAM20, ADAM7, ADAMTS4, ADAR, ADCY10, ADD3, ADGRE5, ADGRF3, ADGRG2, ADGRG4, ADH4,
ADHFE1, ADIPOR2, ADK, ADRB2, ADRB3, AFAP1L1, AFAP1L2, AFF1, AFF3, AFG1L, AFM, AFTPH, AGA, AGAP4, AGER, AGTR1, AHCY, AHCYL2, AIFM2, AIG1, AIMP2, AK4, AK7, AKAP13, AKAP19,
AKAP7, AKT3, ALDH3B2, ALDH4A1, ALDH9A1, ALDOA, ALG13, ALG5, ALPK3, ALX1, AMACR, AMELY, AMER3, AMFR, AMIGO2, AMMECR1, AMN1, AMOT, AMPH, AMY2A, ANGPT2, ANGPTL3, ANGPTL7, ANK2, ANKAR,
ANKEF1, ANKRD17, ANKRD28, ANKRD29, ANKRD30B, ANKRD33, ANKRD36, ANKRD36B, ANKRD49, ANKRD50, ANKS6, ANKUB1, ANO10, ANO6, ANPEP, ANXA11, ANXA13, AOX1, AP2B1, AP2S1, AP3B1, AP3D1, AP3M1, AP4S1, APAF1,
APMAP, APOA5, APOOL, APRT, AQP3, AQR, ARB2A, AREL1, ARFGEF3, ARG2, ARGFX, ARHGAP29, ARHGAP30, ARHGAP32, ARHGAP6, ARHGEF15, ARHGEF18, ARHGEF3, ARHGEF6, ARID5B, ARL13A, ARL14, ARL15, ARL2, ARL2BP,
ARL6, ARMC1, ARMCX5, ARMS2, ARPP21, ARSF, ARSG, ARSL, ART4, AS3MT, ASAP3, ASB10, ASB11, ASB15, ASB17, ASB4, ASCC3, ASCL3, ASCL4, ASMT, ASPM, ATAD2, ATAD3A, ATF6, ATF7,
ATF7IP, ATF7IP2, ATG16L1, ATG16L2, ATG4C, ATG4D, ATG5, ATL2, ATP10B, ATP13A3, ATP1A4, ATP2B1, ATP5F1A, ATP5F1B, ATP5F1E, ATP5MF, ATP5MF-PTCD1, ATP6V0A1, ATP6V0A4, ATP6V0E2, ATP6V1B2, ATP6V1E1, ATP6V1G2, ATP6V1G2-DDX39B, ATP8B4,
ATPSCKMT, ATRN, ATXN10, ATXN2, ATXN7, ATXN7L3B, AVL9, AZI2, B3GALT1, B3GALT2, BAAT, BABAM1, BABAM2, BACC1, BAG5, BAG6, BANF2, BANK1, BARHL2, BAX, BAZ2B, BBS12, BBS9, BCAS4, BCHE,
BCLAF1, BCO1, BCO2, BECN1, BEST3, BET1, BEX2, BEX3, BEX5, BFSP1, BGLAP, BHMT, BICD2, BICRAL, BIRC6, BIVM, BIVM-ERCC5, BKGD, BLMH, BLTP2, BMERB1, BMP2K, BMX, BPIFB1, BRD2,
BRI3, BRI3BP, BRIP1, BTBD1, BTBD18, BTF3, BTG1, BTG3, BTLA, BYSL, C10orf62, C11orf52, C11orf65, C11orf87, C14orf119, C14orf39, C17orf100, C18ORF21, C19orf53, C1orf105, C1orf226, C1orf94, C1QTNF3, C20orf141, C20orf96,
C22orf23, C22orf39, C2orf42, C2orf66, C2orf80, C2orf81, C6, C6orf141, C6orf163, C6orf62, C7orf25, C8orf34, C9orf57, C9orf72, CA3, CA8, CAB39L, CACFD1, CACNA1A, CACNA1H, CACNB2, CACNB4, CACNG2, CACNG3, CALCRL,
CAMK2D, CAMK2G, CAMTA1, CANT1, CAP1, CAP2, CAPN1, CAPN3, CAPS2, CAPSL, CAPZA3, CARD18, CARD6, CARF, CARTPT, CASP10, CASP8, CASP8AP2, CASQ2, CAV2, CAVIN2, CAVIN4, CBFA2T2, CBR3, CBX1,
CBY1, CBY3, CC2D2B, CCDC13, CCDC140, CCDC152, CCDC158, CCDC184, CCDC28B, CCDC34, CCDC54, CCDC59, CCDC66, CCDC68, CCDC7, CCDC73, CCDC74A, CCDC74B, CCDC77, CCDC81, CCDC88A, CCDC90B, CCDC91, CCL15, CCL3L3,
CCL7, CCN2, CCNA1, CCNA2, CCNB1IP1, CCNG1, CCNH, CCNK, CCNQP1, CCNYL1, CCPG1, CCR4, CCSAP, CCSER1, CCSER2, CCT2, CD163L1, CD1D, CD200, CD24, CD274, CD28, CD300LB, CD36, CD3E,
CD46, CD59, CD70, CD86, CD8A, CDC14B, CDC23, CDC27, CDC50B, CDH2, CDH4, CDK1, CDK12, CDK14, CDK17, CDK2AP1, CDK6, CDKN1A, CDKN2B, CDR1, CDYL, CEACAM21, CELF2, CELF6, CENATAC,
CENPB, CENPC, CENPO, CENPU, CEP120, CEP128, CEP78, CEP85, CEP85L, CERT1, CES1, CFAP144, CFAP206, CFAP221, CFAP251, CFAP299, CFAP300, CFAP44, CFAP47, CFAP52, CFAP53, CFAP57, CFAP68, CFAP91, CFAP96,
CFC1B, CFHR3, CFHR4, CGAS, CGRRF1, CHCHD3, CHD1, CHD2, CHD8, CHEK1, CHLSN, CHMP7, CHN2, CHORDC1, CHRDL2, CHRM5, CHST6, CHST9, CHURC1, CIAPIN1, CIART, CILK1, CIMAP1D, CINP, CIP2A,
CIRSR, CISD2, CKMT2, CLCC1, CLDN14, CLDN16, CLDN17, CLEC17A, CLEC1A, CLEC1B, CLEC2B, CLEC4E, CLLU1, CLRN1, CLTA, CLVS1, CMC2, CMTM2, CMTM4, CMTM7, CNDP2, CNGA1, CNGB3, CNKSR3, CNN2,
CNNM1, CNOT11, CNOT2, CNOT4, CNOT7, CNPY1, CNR1, CNRIP1, CNTF, CNTN1, CNTN2, CNTN3, COA6, COG4, COL11A1, COL17A1, COL19A1, COL4A6, COL9A1, COL9A2, COMMD2, COMMD6, COMMD8, COMT, COPB1,
COPS7A, COPZ1, COQ7, CORO2B, CORO7, CORO7-PAM16, COX10, COX15, COX17, COX5A, COX6A2, COX6B1, COX7A1, CPA3, CPE, CPEB1, CPEB3, CPLX4, CPN1, CPNE3, CPS1, CPT1B, CRACR2A, CRB1, CRBN,
CREB3L2, CREM, CRIPT, CRISP1, CRISP3, CRISPLD1, CRKL, CRLF3, CRLS1, CRMP1, CROT, CRX, CRY2, CRYGS, CSAD, CSGALNACT1, CSMD2, CSN3, CSNK1A1, CSRNP1, CSRNP3, CSRP1, CSTA, CSTF2, CSTF2T,
CSTF3, CSTPP1, CT45A2, CT45A5, CT47B1, CT55, CT83, CTLA4, CTNNA3, CTNNAL1, CTNND1, CTSA, CTSO, CTSS, CTSV, CTXN3, CUL3, CUL4B, CUTC, CWC25, CXCL10, CXCL11, CXCL2, CXCL3, CXCL9,
CXorf58, CXorf66, CYBB, CYBC1, CYBRD1, CYFIP1, CYLC1, CYP11A1, CYP11B2, CYP1A2, CYP20A1, CYP21A2, CYP27A1, CYP27C1, CYP2U1, CYP39A1, CYP4A11, CYP7B1, CYSLTR2, CYTIP, DAB2, DALRD3, DAND5, DAPL1, DAW1,
DBN1, DBNDD2, DBT, DCAF11, DCAF15, DCAF4L2, DCAF7, DCC, DCDC1, DCDC2, DCN, DCP1B, DCTN1, DCX, DDN, DDR1, DDX17, DDX18, DDX19B, DDX24, DDX27, DDX28, DDX39B, DDX4, DDX60,
DDX60L, DEFA1B, DEFB103A, DEFB119, DENND2A, DEPTOR, DES, DFFA, DGUOK, DHCR24, DHFR2, DHPS, DHRS9, DIAPH2, DIAPH3, DIRAS2, DIRC1, DKK2, DLC1, DLG2, DLG5, DMAC1, DMBX1, DMD, DMRT2,
DMRTA1, DMRTB1, DNAAF4, DNAH14, DNAH7, DNAH8, DNAH9, DNAI4, DNAI7, DNAJB12, DNAJB14, DNAJB6, DNAJB9, DNAJC12, DNAJC2, DNAJC28, DNAJC8, DNAJC9, DNAL1, DNASE1L1, DNMT1, DNMT3A, DNTTIP2, DOCK8, DOHH,
DOP1A, DPP10, DPP8, DPPA2, DPY19L1, DR1, DRC9, DSC2, DSG3, DSPP, DSTN, DSTYK, DTD1, DTL, DTNA, DTX3, DTX3L, DUS3L, DUSP10, DUSP18, DUSP6, DUXA, DXO, DYNAP, DYNC1LI1,
DYNC2H1, DYNC2I2, DYRK1A, DYTN, DZIP1L, DZIP3, E2F3, E2F7, EAF2, ECH1, ECM2, ECSIT, ECT2, EDARADD, EDNRB, EDRF1, EED, EEF1AKMT1, EEF1AKMT3, EEF1B2, EEF2, EEF2K, EEIG2, EFCAB13, EFCAB7,
EFCAB9, EFEMP1, EFEMP2, EFHB, EFHC1, EFHD1, EFL1, EFNA1, EGR2, EHMT2, EIF2AK1, EIF2AK2, EIF2AK4, EIF3D, EIF4EBP2, EIF4G1, EIF4G3, ELAC2, ELAPOR2, ELAVL4, ELF1, ELL2, ELOB, ELOC, EMC2,
EMCN, EML5, EMSY, ENAH, ENPP1, ENTHD1, ENTPD1, ENTREP1, EP400, EPB41L2, EPB41L5, EPCAM, EPHA1, EPHA3, EPHB2, EPS8, EPYC, EQTN, ERC1, ERGIC3, ERMAP, ESR1, ESRRG, ETFBKMT, ETV1,
EVI2B, EXD2, EXOC4, EXOC6B, EXOSC10, EXOSC3, EXOSC9, EZH2, F13B, F3, FABP2, FABP3, FABP7, FAF1, FAM110B, FAM114A1, FAM117B, FAM124B, FAM135A, FAM13A, FAM153A, FAM177A1, FAM184A, FAM185A, FAM186B,
FAM220A, FAM241A, FAM24B, FAM47A, FAM47B, FAM47C, FAM9A, FANCB, FAP, FASTKD2, FASTKD4, FAT3, FAXDC2, FBXL15, FBXL2, FBXL22, FBXL5, FBXL7, FBXO11, FBXO15, FBXO28, FBXO33, FBXO34, FBXO38, FBXO43,
FBXO5, FBXO8, FBXO9, FCGR1A, FCGR1BP, FCGR2A, FCN2, FCRL3, FCRL4, FCRL5, FER, FGB, FGD6, FGF1, FGF18, FGFBP1, FGFBP3, FGFR1, FGFR1OP2, FGFR4, FGR, FH, FHIP2A, FHL2, FILIP1,
FIP1L1, FITM1, FKBP1B, FKTN, FLCN, FLNA, FLNB, FLOT1, FLRT3, FMN2, FMO1, FMO3, FOXB1, FOXD4, FOXD4L1, FOXD4L4, FOXD4L5, FOXD4L6, FOXN2, FOXO1, FOXO4, FOXP2, FOXR1, FPGS, FPR2,
FRG2, FRG2C, FRMD7, FRRS1, FSIP1, FTMT, FUNDC2, FUT8, FUZ, FXR1, FXR2, FYTTD1, G3BP2, G6PC1, G6PC3, GAB2, GABBR1, GABPB1, GABRA1, GABRA5, GABRA6, GABRB1, GABRB2, GABRP, GAD1,
GADD45GIP1, GALC, GALK2, GALNT3, GALNT5, GALNTL6, GANC, GARIN6, GAS2, GAS2L2, GAS7, GBF1, GBP2, GBP4, GBP6, GBP7, GC, GCH1, GCNA, GCNT1, GCNT2, GDAP1, GEMIN7, GFI1, GFRAL,
GGACT, GIGYF2, GINM1, GINS1, GJA1, GJA3, GJA8, GJB7, GLA, GLCCI1, GLG1, GLI3, GLIPR1L1, GLRA2, GLRA3, GLS, GLUD2, GLYATL2, GLYATL3, GM2A, GMNN, GMPPB, GMPR2, GNAT2, GNB5,
GNGT1, GNL1, GNPTAB, GOLGA6A, GOLGA6B, GOLGA6C, GOLGA6D, GOLGA6L9, GOLPH3L, GPAT4, GPATCH2, GPHRB, GPKOW, GPM6B, GPN1, GPNMB, GPR137, GPR156, GPR157, GPR171, GPR19, GPR22, GPR34, GPR52, GPR65,
GPR85, GPR87, GPRASP1, GPRASP3, GPRC6A, GPX3, GRAMD2B, GRB10, GRB2, GRHL1, GRHL2, GRIA2, GRIK2, GRIP1, GRK6, GRM5, GRM7, GRM8, GRN, GRP, GRPEL2, GSDMC, GSDMD, GSDME, GSE1,
GSG1, GSKIP, GSTA4, GTF2E1, GTF2E2, GTF2H1, GTF2H2, GTPBP3, GTPBP6, GUCY1A1, GUCY2C, GUK1, GULP1, GYPA, GYS2, GZMA, H1-2, H1-3, H1-5, H2AC11, H2AZ2, H2BC21, HABP2, HACD1, HAS3,
HAUS1, HAUS4, HBE1, HBQ1, HBZ, HCG26, HCP5, HDAC9, HDDC3, HDLBP, HEATR1, HEATR5B, HEMK2, HEPACAM2, HEPH, HIBADH, HIC2, HIF1A, HIF3A, HINFP, HINT3, HIPK1, HIPK4, HJV, HK1,
HLA-DPA1, HLA-E, HLX, HMG20A, HMGB2, HMGCR, HMGN3, HMSD, HNRNPA1L2, HNRNPC, HNRNPF, HNRNPH2, HNRNPL, HNRNPLL, HOMER1, HOXB3, HP, HPD, HPDL, HPN, HPSE, HPX, HRH2, HRH4, HROB,
HSD11B1, HSF5, HSFY1, HSFY2, HSPA6, HSPBP1, HTR1D, HTR2B, HTR3E, HTR7, HTRA4, HUS1, HUWE1, HYAL1, HYDIN, IARS1, ICE2, IDI2, IDO2, IFI44, IFIT1, IFIT3, IFNA10, IFNA14, IFNA17,
IFNA2, IFNA4, IFNA5, IFNA8, IFNG, IFNGR2, IFNK, IFRD1, IFT38, IFT46, IFT54, IFT80, IFTAP, IGFBP5, IGFBP6, IGSF3, IHO1, IKZF2, IL10RB, IL12RB2, IL18, IL18R1, IL1RN, IL2, IL21R,
IL23R, IL33R, IL34, IL3RA, IL5RA, IL6ST, ILF3, ILRUN, INAVA, ING3, INHBA, INIP, INO80D, INPP4A, INSIG2, INSL3, INSYN2B, INTS12, IPO11, IPO8, IQCF3, IQCF6, IQCH, IRF8, ISL1,
ISY1, ISY1-RAB43, ITFG2, ITGA3, ITGAM, ITPKB, ITPR1, ITPRID2, IVD, IYD, JAM3, JAML, JCHAIN, JHY, JMJD1C, JPT1, KANK1, KANSL1L, KAT14, KAT7, KBTBD3, KBTBD8, KCMF1, KCNA3, KCNH1,
KCNH5, KCNIP4, KCNJ14, KCNK15, KCNMB2, KCNMB3, KCNV2, KCTD8, KDELR1, KDM1B, KDM5D, KEAP1, KHDC1L, KHDC3L, KHDC4, KHDRBS2, KIAA0232, KIAA0319, KIAA0513, KIAA0586, KIAA1586, KIAA2013, KIF13A, KIF14, KIF22,
KIF4B, KIF9, KIR2DL3, KIR2DS1, KITLG, KLB, KLF14, KLF6, KLF9, KLHL13, KLHL24, KLHL27, KLHL31, KLHL32, KLHL4, KLHL7, KLRC2, KLRC3, KLRC4, KLRC4-KLRK1, KLRD1, KLRK1, KMO, KNG1, KRABD5,
KRR1, KRT10, KRT20, KRT24, KRT25, KRT26, KRT28, KRT6A, KRT6B, KRTAP1-1, KRTAP10-11, KRTAP21-3, KRTAP24-1, KRTAP26-1, KRTAP4-12, KRTAP5-1, KRTAP5-3, KRTAP5-8, KTI12, KTN1, KYNU, LAIR1, LAMA2, LAMP5, LAMTOR3,
LAMTOR5, LANCL2, LAP3, LARP4, LARP4B, LCA5, LCE2B, LCE3C, LCE3D, LDAH, LDHC, LDHD, LDLR, LEKR1, LEO1, LETM2, LETMD1, LGALS8, LGMN, LGSN, LHX3, LIAT1, LIMA1, LIMK1, LIMS1,
LIN54, LIN7A, LIN7B, LINC00685, LINC02693, LINC02877, LINC02909, LINC02914, LINC03124, LINGO4, LIPF, LIPM, LIPT1, LIPT2, LMAN2L, LMNB2, LMNTD1, LMO1, LOC100132146, LOC401242, LONP2, LPAR6, LPL, LPXN, LRATD2,
LRIG3, LRIT3, LRP11, LRP1B, LRRC10, LRRC17, LRRC28, LRRC3B, LRRC40, LRRC4C, LRRC52, LRRC58, LRRC66, LRRC7, LRRC70, LRRC71, LRRC8A, LRRC8B, LRRC8C, LRRCC1, LRRIQ1, LRRN1, LRRN3, LSAMP, LSM14B,
LSM2, LSM4, LSM5, LSM6, LTAP1, LUC7L2, LUM, LURAP1L, LYNX1, LYPD1, LYPD3, LYPD5, LYRM2, LYRM4, LYSET, LYZL2, LYZL6, MACROH2A1, MAD1L1, MAGEB10, MAGEB16, MAGEC3, MAGED1, MAGEE1, MAGI1,
MAGT1, MAL2, MALSU1, MAML1, MANEA, MAP10, MAP1LC3A, MAP2K5, MAP3K10, MAP3K19, MAP3K21, MAPK8, MAPRE2, MARF1, MARS1, MARS2, MASP2, MAT2B, MATK, MBD4, MBLAC2, MBNL1, MBTPS2, MC4R, MCF2,
MCOLN2, MCTS1, MCUR1, MDC1, MDGA2, MEAF6, MECOM, MED11, MED25, MED31, MED7, MED8, MEF2C, MEIOB, MEN1, MEP1A, MEST, METTL1, METTL21C, METTL25, METTL27, METTL3, METTL8, MFN1, MFSD8,
MGAT4A, MGAT4C, MGST2, MIA2, MID1, MILR1, MINPP1, MIR1-1HG, MIR1538, MIR3648-1, MIR3687-1, MITF, MIX23, MKI67, MLF1, MMAA, MMP13, MMP26, MMP3, MMUT, MN1, MNDA, MNT, MOB4, MON1A,
MORN3, MOSPD2, MOV10L1, MPC2, MPDZ, MPHOSPH10, MPHOSPH6, MPHOSPH9, MPPED2, MPV17, MPZL3, MRFAP1, MROH9, MRPL19, MRPL48, MRPL55, MRPL58, MRPS10, MRPS17, MRPS18A, MRPS18B, MRPS30, MRPS35, MRPS6, MRRF,
MRS2, MS4A14, MS4A3, MS4A4A, MSANTD4, MSH4, MSR1, MSRA, MSRB2, MSS51, MSTO1, MT1F, MTARC1, MTCL3, MTERF1, MTERF2, MTERF4, MTF1, MTIF3, MTMR1, MTMR2, MTMR7, MTOR, MTRNR2L3, MTRNR2L4,
MTURN, MTUS1, MTUS2, MUC16, MUC2, MUC22, MUC7, MX1, MYBL1, MYBPC1, MYBPC3, MYCT1, MYH2, MYH8, MYL1, MYLK, MYLK3, MYNN, MYO5C, MYOCD, MYOT, MYPN, NAA20, NAA35, NAA38,
NADK2, NAGK, NAIP, NAP1L3, NAPG, NAT1, NAV2, NAXD, NBEA, NBPF14, NCALD, NCAM1, NCK1, NCKIPSD, NCOA1, NCOA7, NCOR1, NCR3LG1, NDFIP2, NDNF, NDRG4, NDUFA12, NDUFA5, NDUFAB1, NDUFAF3,
NDUFAF4, NDUFAF7, NDUFAF8, NDUFB5, NDUFB7, NDUFS4, NEB, NEDD4, NEDD4L, NEK11, NEK9, NELL2, NEMP1, NET1, NEU1, NEU3, NEUROD6, NF2, NFIB, NFKBIZ, NHS, NINJ2, NIPAL2, NIT1, NIT2,
NKAIN2, NKX2-2, NLRP7, NLRP8, NMBR, NME7, NMNAT2, NMNAT3, NMRK2, NMS, NNMT, NOC3L, NOL6, NOMO2, NOMO3, NOP10, NOPCHAP1, NOX4, NPNT, NPY1R, NR4A2, NR4A3, NR5A1, NRAP, NRDC,
NRF1, NSD2, NSMAF, NSUN7, NT5C3A, NTS, NUBPL, NUDT1, NUDT15, NUDT17, NUDT5, NUP210L, NUTM1, NVL, NXF5, NXNL1, OASL, OCLM, ODAM, OGDH, OGN, OIT3, OLFM3, OMD, OMG,
OPCML, OPRM1, OR10J1, OR12D2, OR13A1, OR2B3, OR2H1, OR2H2, OR2L2, OR4K1, OR4M2, OR51B2, OR51E2, OR51I1, OR52B4, OR52I2, OR52N4, OR56B1, OR7D2, ORMDL2, OS9, OSBPL9, OSCAR, OSGIN2, OSR2,
OSTC, OSTM1, OTOA, OTOGL, OTUB1, OTUD4, OTX2, P2RY1, PAAF1, PABIR1, PABIR3, PABPC3, PABPN1, PAGE2, PAGE5, PAICS, PAIP2B, PAK3, PAK4, PAK5, PALLD, PALS2, PANK2, PAQR7, PARD6G,
PARM1, PARP12, PARP8, PARVB, PATE2, PATL2, PBOV1, PCDH11X, PCDH11Y, PCDH15, PCDH9, PCDHA2, PCDHA6, PCDHB12, PCDHB13, PCDHB7, PCDHGA11, PCDHGA12, PCDHGA8, PCIF1, PCM1, PCNX1, PCOLCE2, PCSK1, PCSK6,
PCYT1B, PDC, PDCD1, PDCD2L, PDCD6IP, PDCL, PDE11A, PDE12, PDE3A, PDE4D, PDE4DIP, PDE7B, PDGFD, PDHA2, PDK1, PDS5A, PDX1, PDZD9, PELI3, PEMT, PES1, PEX14, PFDN6, PGAP1, PGBD5,
PGCKA1, PGK2, PGLYRP1, PGM1, PGR, PGRMC2, PHACTR2, PHACTR4, PHF11, PHF20L1, PHF21A, PHF3, PHF6, PHIP, PHLDB2, PHOSPHO1, PHTF2, PHYH, PHYHIPL, PI4K2A, PI4K2B, PIGS, PIGU, PIGV, PIGX,
PIK3C2A, PIK3C2G, PIK3R1, PIN1, PIP4P1, PITX2, PIWIL3, PIWIL4, PJA1, PKD2L1, PKIB, PKN2, PLA2G12A, PLA2G4A, PLA2G6, PLA2G7, PLAAT3, PLAAT4, PLAC8, PLAC8L1, PLAGL1, PLAT, PLCD1, PLD2, PLEKHA1,
PLEKHA5, PLEKHB2, PLEKHO2, PLEKHS1, PLG, PLGLB1, PLGLB2, PLIN5, PLN, PLPP1, PLPP5, PLPP6, PLRG1, PLS1, PLSCR5, PLTP, PM20D1, PMEL, PNLDC1, PNMA1, PNP, PNPLA4, PNPT1, PODN, POFUT1,
POGZ, POLE4, POLH, POLQ, POLR1A, POLR2D, POLR2K, POM121C, POMGNT1, POMGNT2, POMT2, POPDC1, POPDC3, PORCN, POTED, POU5F1, PPA1, PPCDC, PPEF2, PPFIA2, PPFIBP1, PPIB, PPIC, PPID, PPIG,
PPIL1, PPM1H, PPP1R12A, PPP1R21, PPP1R3A, PPP2R1A, PPP2R2A, PPP2R2B, PPP2R3A, PPP2R5A, PPP3CB, PPP3R1, PPTC7, PRAC1, PRC1, PRDM1, PRDM10, PRDM11, PRDM13, PRDM14, PRDX4, PRELID3A, PRIM1, PRKAB1, PRKAG1,
PRKAR1A, PRKD3, PRKG1, PRKRIP1, PRL, PRLR, PRMT1, PRMT6, PRMT8, PRODH, PROS1, PROSER2, PRPF3, PRPF6, PRPS1, PRPS1L1, PRR15, PRR27, PRR4, PRR5L, PRR9, PRRC2A, PRRG4, PRRX2, PSD,
PSEN1, PSIP1, PSKH1, PSMA1, PSMA6, PSMA7, PSMB2, PSMC2, PSMD10, PSMD12, PSMD14, PSMD6, PSME1, PSME3, PSMF1, PSMG1, PSORS1C2, PSTK, PTAR1, PTGFR, PTH2, PTP4A1, PTP4A2, PTPDC1, PTPN1,
PTPN20, PTPN22, PTPN3, PTPRC, PTPRD, PTPRN, PTPRR, PUS10, PXDNL, PYHIN1, QRFPR, QRSL1, QTMAN, R3HCC1L, RAB39B, RAB6C, RABEPK, RABGAP1, RAD1, RAD51AP1, RAD51AP2, RAF1, RAG2, RALGAPA2, RAMP2,
RANBP17, RANBP2, RANBP9, RAP2C, RAPGEF4, RASA1, RASAL2, RASAL3, RASGRF1, RASGRP3, RASGRP4, RAVER2, RBBP5, RBBP8, RBFOX1, RBFOX2, RBM12B, RBM17, RBM22, RBM28, RBM43, RBM5, RBM8A, RBMS1, RBMX,
RBMXL2, RC3H1, RCAN1, RCC1, RCHY1, RCN2, RDH13, RECQL, REEP1, REG1A, RELA, RELCH, REP15, RERGL, REXO1L1P, REXO1L2P, RFC3, RFLNB, RFPL2, RFPL4B, RFTN1, RGS1, RGS10, RGS12, RGS13,
RGS18, RGS21, RGS4, RGS5, RHBDL2, RHEBL1, RHOA, RHOB, RHOBTB3, RHOV, RIC1, RIC3, RIMKLB, RIMS1, RIMS2, RING1, RIOK1, RIOK2, RIPPLY1, RIPPLY2, RLIM, RLN1, RNASEH1, RNF10, RNF113A,
RNF121, RNF128, RNF138, RNF14, RNF144B, RNF146, RNF180, RNF187, RNF19A, RNF2, RNF20, RNF212, RNF216, RNF34, RNF39, RNF8, RNLS, ROBO1, ROCK1, ROMO1, RORA, RP9, RPA3, RPA4, RPAIN,
RPL34, RPL7L1, RPLP1, RPN1, RPP30, RPRD1A, RPRM, RPS10, RPS10-NUDT3, RPS13, RPS15A, RPS19, RPS26, RPS27, RPS27L, RPS3, RPS3A, RPS6, RPS6KA6, RPS7, RPS8, RPS9, RREB1, RRN3, RRP1,
RSAD2, RSBN1, RSPH1, RTL3, RTL8A, RTN1, RTN3, RTN4, RUBCN, RUFY3, RUMY1, RUNX1T1, RXFP1, RXFP2, RYK, RYR1, S100A10, S100A7A, S100G, SAA4, SAAL1, SAC3D1, SACK1B, SAE1, SAMD3,
SAMSN1, SANBR, SASH1, SATB1, SBDS, SC5D, SCAND1, SCAPER, SCCPDH, SCHIP1, SCMH1, SCN2A, SCN2B, SCOC, SCP2, SCRN1, SCRN2, SCRN3, SDAD1, SDHAF3, SDHAF4, SDR39U1, SEC14L1, SEC22C, SEC24A,
SEC61A1, SEH1L, SELE, SELENOP, SELENOS, SEM1, SEMA3D, SEMA3E, SENP6, SENP8, SEPTIN4, SERBP1, SERF2, SERPINA10, SERPINB11, SERPINB6, SERPINB7, SERPINE3, SERPINF1, SERPINI2, SETD9, SF1, SFI1, SGF29, SGK1,
SH2B1, SH2D3A, SH2D5, SH3BP5, SHC4, SHISA3, SHOC1, SHROOM3, SI, SIAE, SIAH3, SIDT1, SIDT2, SIGLEC11, SIGLEC6, SIK2, SIL1, SIPA1L1, SIPA1L2, SIRAL2, SIRT1, SIRT4, SKA1, SKAP1, SKIL,
SLA, SLAMF1, SLC10A3, SLC10A4, SLC12A1, SLC12A5, SLC12A6, SLC13A5, SLC14A1, SLC16A14, SLC16A4, SLC17A5, SLC18B1, SLC19A4P, SLC1A6, SLC22A13, SLC22A15, SLC22A5, SLC22A6, SLC25A16, SLC25A18, SLC25A19, SLC25A21, SLC25A24, SLC25A25,
SLC25A26, SLC25A3, SLC25A31, SLC25A36, SLC25A4, SLC25A5, SLC26A3, SLC26A6, SLC26A7, SLC27A6, SLC2A3, SLC2A4, SLC2A9, SLC30A2, SLC30A6, SLC30A9, SLC33A1, SLC35A5, SLC35D2, SLC35E3, SLC37A1, SLC37A3, SLC38A1, SLC38A9, SLC39A13,
SLC39A9, SLC3A1, SLC3A2, SLC41A2, SLC43A3, SLC46A3, SLC4A10, SLC4A5, SLC4A7, SLC5A3, SLC5A8, SLC6A15, SLC7A11, SLC7A13, SLC7A7, SLC7A8, SLC8A1, SLC9A4, SLC9B1, SLC9C2, SLCO1B1, SLCO1C1, SLCO5A1, SLIRP-OT1, SLITRK6,
SMARCA2, SMARCAD1, SMARCD2, SMC1B, SMIM29, SMIM3, SMN1, SMN2, SMOC1, SMR3B, SMURF2, SMYD3, SNAP91, SNAPIN, SNRK, SNRNP35, SNRNP48, SNRPC, SNW1, SNX10, SNX11, SNX27, SNX30, SNX31, SNX7,
SON, SORBS2, SORCS3, SOX6, SP110, SPAG11A, SPAG11B, SPANXN2, SPATA12, SPATA13, SPATA16, SPATA2, SPATA31C1, SPATA31C2, SPATA31G1, SPATA4, SPATA46, SPATC1L, SPCS2, SPCS3, SPDYA, SPDYE2B, SPEM2, SPG21, SPIN2A,
SPIN4, SPINK13, SPINK6, SPINT1, SPMIP10, SPN, SPOCD1, SPOCK2, SPOP, SPRED2, SPRR2A, SPRY1, SPTAN1, SRD5A1, SREK1, SRI, SRPK2, SRRT, SRSF10, SRSF11, SRSF6, SRSF8, SRY, SSB, SSBP1,
SSMEM1, SSR2, SSR3, SSTR1, SSUH2, SSX2, SSX2B, SSX5, ST18, ST3GAL3, ST8SIA3, ST8SIA4, STAG3L1, STAG3L2, STAG3L3, STAG3L4, STAP2, STARD13, STATH, STEAP2, STEAP4, STEEP1, STIL, STK26, STK3,
STMN1, STPG4, STRA6, STT3A, STX12, STX19, STX8, STXBP5L, STYX, STYXL1, SUDS3, SUFU, SUGT1, SULF1, SULT1A1, SULT1A2, SULT1E1, SUMF2, SUMO4, SUN2, SUN3, SUN5, SUOX, SUPT5H, SWSAP1,
SYAP1, SYBU, SYCP1, SYCP2L, SYN3, SYNE1, SYNJ2BP, SYNPO2L, SYT10, SYT16, SYTL2, SYTL5, TAC3, TADA1, TAF1B, TAF1C, TAF1L, TAF5, TAF7L, TAF9, TAFA1, TAFAZZIN, TAGAP, TAL1, TANC1,
TANC2, TANK, TAOK3, TAP2, TARM1, TARP, TAS2R13, TAS2R38, TAS2R5, TAS2R7, TASL, TASOR2, TBC1D14, TBC1D22A, TBC1D30, TBC1D31, TBC1D7, TBC1D8, TBC1D8B, TCAF2, TCEA1, TCEAL1, TCEAL2, TCEAL4, TCEAL9,
TCF12, TCF19, TCHHL1, TCHP, TCIM, TCN2, TCP1, TCTN1, TCTN2, TCTN3, TDRD1, TECRL, TEDDM1, TEF, TENM1, TENT5C, TENT5D, TERB2, TESC, TESK2, TET1, TEX11, TEX47, TFB1M, TFB2M,
TFDP2, TFDP3, TFEC, TFG, TFRC, TGFBR3, TGM7, THAP4, THEM5, THEMIS, THG1L, THOC3, TIMD4, TIMM22, TJP2, TKTL2, TLK1, TLR1, TLR10, TLR7, TM2D1, TMC4, TMC5, TMCC1, TMCC3,
TMCO2, TMED2, TMEFF2, TMEM107, TMEM126A, TMEM132E, TMEM14EP, TMEM161A, TMEM165, TMEM168, TMEM17, TMEM179, TMEM18, TMEM183A, TMEM183BP, TMEM223, TMEM230, TMEM232, TMEM245, TMEM252, TMEM255A, TMEM259, TMEM266, TMEM62, TMEM63B,
TMEM68, TMEM72, TMEM74, TMEM88, TMF1, TMLHE, TMOD1, TMPRSS11A, TMPRSS11BNL, TMPRSS11D, TMPRSS11E, TMPRSS11F, TMPRSS15, TMSB10, TMSB15A, TMT1A, TMTC1, TNF, TNFAIP1, TNFRSF11B, TNFRSF1B, TNFRSF21, TNFRSF25, TNFSF11, TNFSF18,
TNIP3, TNMD, TNPO1, TNRC6A, TNRC6B, TNRC6C, TNS2, TNXB, TOM1, TOM1L2, TOMM20L, TOMM34, TOMM70, TOR1AIP1, TOX4, TP53RK, TP63, TPD52, TPGS2, TPTE2, TPX2, TRAM1L1, TRDN, TRIM13, TRIM17,
TRIM21, TRIM26, TRIM36, TRIM39-RPP21, TRIM40, TRIM44, TRIM67, TRIM69, TRIM9, TRIQK, TRMT2B, TRMT9B, TRO, TRPA1, TRPC3, TSBP1, TSC22D1, TSC22D2, TSC22D4, TSHZ2, TSLIG3C, TSPAN19, TSPAN8, TSPYL2, TSPYL4,
TSR2, TTC1, TTC17, TTC19, TTC21B, TTC23, TTC3, TTC39B, TTC5, TTC8, TTF2, TTK, TTLL1, TTLL5, TTN, TUBA3E, TUBAL3, TUBE1, TUBG2, TUSC3, TUT7, TXLNGY, TXN, TXNDC15, TXNDC16,
TXNRD1, TYRP1, U2SURP, UBA6, UBAP2L, UBE2E1, UBE2K, UBE2NL, UBE3A, UBE3D, UBQLN2, UBR1, UBR2, UBR7, UBXN10, UBXN7, UCHL3, UCMA, UGGT1, UGT1A10, UGT1A6, UGT1A8, UGT1A9, UGT2A3, UGT2B10,
UGT3A1, UGT8, UNC45A, UNC5CL, UNG, UPK3B, UPP2, UQCC2, UQCC6, UQCRC1, UQCRHL, URGCP, URGCP-MRPS24, USF1, USH1C, USH2A, USHBP1, USP44, USP47, USP50, USP6NL, UVRAG, UXT, VAMP3, VANGL1,
VAPB, VARS1, VAV3, VCL, VCPKMT, VEGFD, VEPH1, VGLL2, VIP, VIPAS39, VIRMA, VMA21, VMA22, VN1R1, VN1R10P, VNN2, VPS13B, VPS26A, VPS36, VPS45, VPS4B, VSIG10, VSTM2A, VWA2, VWA3A,
VWDE, WASHC2A, WASHC4, WDCP, WDFY2, WDR43, WDR81, WDR89, WDR91, WDSUB1, WFDC10B, WFDC11, WFDC8, WHAMM, WHRN, WLS, WNT16, WSB2, XCR1, XIAP, XIRP1, XIRP2, XKR5, XKR6, XPC,
XRCC5, YARS1, YJU2B, YTHDC2, YWHAZ, YY2, ZAR1L, ZBED2, ZBED5, ZBTB10, ZBTB11, ZBTB18, ZBTB33, ZBTB40, ZBTB49, ZBTB8A, ZC2HC1B, ZC3H6, ZC3H8, ZC3HAV1L, ZCCHC17, ZCCHC4, ZDHHC1, ZDHHC16, ZDHHC22,
ZDHHC3, ZEB2, ZER1, ZFAND5, ZFP57, ZFP62, ZFX, ZFY, ZFYVE1, ZHX1, ZIC5, ZIM3, ZKSCAN3, ZKSCAN4, ZMAT3, ZMYM6, ZNF106, ZNF121, ZNF155, ZNF16, ZNF169, ZNF174, ZNF177, ZNF180, ZNF185,
ZNF189, ZNF208, ZNF22-AS1, ZNF221, ZNF225, ZNF230, ZNF233, ZNF239, ZNF24, ZNF254, ZNF268, ZNF274, ZNF28, ZNF282, ZNF283, ZNF296, ZNF304, ZNF322P1, ZNF333, ZNF334, ZNF33A, ZNF365, ZNF382, ZNF385B, ZNF391,
ZNF397, ZNF408, ZNF415, ZNF43, ZNF430, ZNF438, ZNF468, ZNF492, ZNF497, ZNF502, ZNF510, ZNF516, ZNF518A, ZNF519, ZNF529, ZNF530, ZNF543, ZNF548, ZNF549, ZNF555, ZNF562, ZNF571, ZNF573, ZNF578, ZNF587,
ZNF589, ZNF607, ZNF608, ZNF610, ZNF611, ZNF613, ZNF616, ZNF652, ZNF670, ZNF676, ZNF677, ZNF684, ZNF692, ZNF708, ZNF721, ZNF746, ZNF766, ZNF770, ZNF780A, ZNF780B, ZNF791, ZNF799, ZNF827, ZNF839, ZNF91,
ZNF93, ZNF98, ZNG1A, ZNG1C, ZNHIT3, ZPLD1, ZSCAN20, ZSCAN26, ZSWIM2, ZXDC, ZYG11A

Set: MEF2A
myocyte enhancer factor 2A. The protein encoded by this gene is a DNA-binding transcription factor that activates many muscle-specific, growth factor-induced, and stress-induced genes. The encoded protein can act as a homodimer or as a heterodimer and is involved in several cellular processes, including muscle development, neuronal differentiation, cell growth control, and apoptosis. Defects in this gene could be a cause of autosomal dominant coronary artery disease 1 with myocardial infarction (ADCAD1). Several transcript variants encoding different isoforms have been found for this gene.[provided by RefSeq, Jan 2010] (NCBI Entrez Gene Database, 4205)
Link: http://www.ncbi.nlm.nih.gov/gene/4205
